Pseudohermaphroditism
Homo sapiens, DisGeNET, curated associations

UMLS: C0033804
Class: Congenital Abnormality

Associated genes (5):
- HSD17B3 (hydroxysteroid 17-beta dehydrogenase 3): score 0.41; CTD; 1 papers
- LHCGR (luteinizing hormone/choriogonadotropin receptor): score 0.40; CTD; 1 papers
- AKR1C1 (aldo-keto reductase family 1 member C1): score 0.30; CTD; 1 papers
- AKR1C2 (aldo-keto reductase family 1 member C2): score 0.30; CTD; 1 papers
- AKR1C3 (aldo-keto reductase family 1 member C3): score 0.30; CTD; 1 papers
